abolished protein-protein interaction during cellular response to hydrogen peroxide
Schizosaccharomyces pombe, PomBase single-locus phenotype annotations

A molecular function phenotype in which the binding of one protein to another does not occur during a cellular response to hydrogen peroxide. The relevant proteins may include the one encoded by the mutated gene, or may both be encoded by different genes.

Identifier: FYPO:0004335
Synonyms: abolished protein binding cellular response to hydrogen peroxide; abolished protein-protein interaction during cellular response to H2O2; protein-protein interaction abolished during cellular response to hydrogen peroxide
Parent terms: is a abolished protein-protein interaction during cellular response to rapamycin

Genes whose perturbation gives this phenotype (1):
- ptc4 (mitochondrial serine/threonine protein phosphatase PP2C catalytic subunit Ptc4): ptc4-R8A,R10A,R27A (amino_acid_mutation, Not assayed or wild type, Co-immunoprecipitation experiment) PMID:22139357
